Organism: Candida tropicalis MYA-3404
Source: Gene Ontology annotations
Aspect: biological process
Evidence codes: IEA electronic annotation

Genes annotated directly: acts upstream of or within, IEA (15):
- AOX1 (Aox1p)
- CAT2 (carnitine O-acetyltransferase)
- CTN1 (carnitine O-acetyltransferase)
- CTRG_00838 (uncharacterized protein)
- CTRG_02057 (uncharacterized protein)
- CTRG_02421 (uncharacterized protein)
- CTRG_02633 (uncharacterized protein)
- CTRG_02966 (uncharacterized protein)
- CTRG_03021 (uncharacterized protein)
- CTRG_04000 (uncharacterized protein)
- CTRG_04771 (uncharacterized protein)
- CTRG_04857 (uncharacterized protein)
- CTRG_04961 (uncharacterized protein)
- CTRG_05398 (uncharacterized protein)
- GOA1 (Goa1p)

Further genes annotated to more specific terms (46):
IDH2, QCR7, SDH12, GLK1, ACO1, CTRG_04772, MCI4, GPM1, ZCF11, CDC19, CYC1, RTG3, PGK1, QCR9, CYC3, CIT1, SAM2, CTRG_05824, CTRG_01193, FBA1, CTRG_04184, FUM12, PFK1, PGI1, SDH1,
ACO2, CTRG_01263, MRPS9, CTRG_04539, SUV3, RTG1, KGD1, SDH2, NDH51, COX9, ENO1, CWT1, AOX2, ATP3, CTRG_03003, PFK2, GPM2, PDA1, SDH4, KGD2, MAC1

GO term: cellular respiration
The enzymatic release of energy from inorganic and organic compounds (especially carbohydrates and fats) which either requires oxygen (aerobic respiration) or does not (anaerobic respiration).
Identifier: GO:0045333
Synonyms: oxidative metabolic process; oxidative metabolism
Parent terms: is a energy derivation by oxidation of organic compounds
Child terms with annotated genes: aerobic respiration (44); anaerobic respiration (1); respiratory electron transport chain (10)
